Organism: Homo sapiens
Source: miEAA, GO Annotations indirect mature

microRNAs (13):
- hsa-miR-186-5p
- hsa-miR-766-3p
- hsa-miR-148b-3p
- hsa-let-7a-5p
- hsa-miR-335-5p
- hsa-miR-26b-5p
- hsa-miR-877-3p
- hsa-miR-21-5p
- hsa-miR-193b-3p
- hsa-miR-93-3p
- hsa-miR-296-5p
- hsa-miR-9-5p
- hsa-miR-199a-5p

microRNA set: establishment of T cell polarity (GO:0001768)
